# HLF (HLF transcription factor, PAR bZIP family member)

Organism: Homo sapiens
Source: ChEA3 tissue library, circulatory
Content: genes co-expressed with the factor in samples of this tissue

Co-expressed genes (300):
MTATP6P22, TMEM182, FBXO15, FAM228B, IL5, SPTLC3, ADAMTSL3, ATP5F1AP10, TPRXL, RP11-812D23.1, CORIN, SCN7A, POTEC, ASTN2, RP11-536C10.3, TBX5, FRK, FSIP2, TMEM212, RP11-415I12.2, KIAA1328, ATP9B, CSRNP3, RP11-526A4.1, RABGAP1L,
ZNF471, INTU, SPP2, CCDC169, PGM5, WFDC11, ZNF75BP, MTRNR2L11, RP11-47I22.4, MIPOL1, IQCF3, SOX5, LRRC53, NDUFAF4P4, KPNA5, PLP1, AGT, MTND1P16, BCO2, PRELP, C1QTNF7, ZSCAN30, NRXN1, PGAM2, FCRL5,
ABO, TBC1D8B, DIP2C-AS1, SYNPO2L, TRDN, AC004004.2, SGCD, HTN3, NFIA, GUCY1A2, ASPG, HEYL, MAB21L3, RP11-749H20.3, LRRC77P, KCNA5, NOPCHAP1, LDB3, DPY19L2P1, MAOB, TAC4, RP4-809F4.1, GAB1, CHRM2, EFHC1,
CCDC122, TLCD4, PPP1R12B, GFRA1, PURA, PXDNL, REEP1, ORC4, SRD5A1, WDPCP, GRIA1, SOX6, MGAT4C, ATP1A2, AP002962.1, PER3, RP11-93L14.1, CYP4F11, NPPA, HTN1, CYP46A1, NEDD4, CCDC144BP, DPY19L2, CLN5,
CCDC144A, ZNF480, MYL7, SPATA6, EPHX2, ERBB4, SLC27A6, PGBD2, RPAP2, PIK3R1, PIRT, RCAN2, RP4-775D17.1, ZNF280D, TEX35, FPGT-TNNI3K, CADM2, EFCAB3, TMEM45A, MTRNR2L7, DMD, PLCB4, SSPN, ZDHHC15, MAGEE2,
NUDT16L2P, NT5C1A, XAF1, PGM5P2, SCARA5, BLOC1S6, B3GAT1, MTRFR, LRRC10, KCNV1, ATP10B, PLEKHA5, PLXDC2, PLA2G5, ZNF483, CBFA2T3, RANBP3L, AKAP19, SFT2D2, CCDC141, CCDC171, JAM2, RGS6, ZNF704, MB,
CASQ2, FITM2, EPHA3, GPD1L, ZNF680, RPS4XP5, GPR52, PARM1, WNK2, GNAO1, CXXC4, NHLRC2, MORC4, MYOM3, ABCC9, SYCP1, CYSLTR1, FAM180B, SMIM8, ESR1, ZNF91, CFAP69, HSPB3, LCLAT1, TRAPPC3L,
BEST3, FAM241A, ADCY5, SHISA9, NXNL2, ETF1P2, ANO5, ARHGEF9, ZC3H6, ABCA10, GRIK3, EBF1, SZT2, AC024067.1, ANKLE1, XRCC2, ZNF559-ZNF177, PRDM5, MLYCD, MTCO1P46, SCN4B, OR51A10P, OPHN1, EFCAB6, THBS4,
SCGB2B2, MPPED2, LECT2, RCOR3, AC006461.2, DLG2, CPEB3, ANO1, GPRASP1, MTCYBP32, FGF13, MEF2A, OGN, IGLV3-27, GNAL, MTND4P32, GS1-165B14.2, IGSF10, POU5F2, SPINK9, RP5-1021I20.4, CNTNAP2, PGR, VSTM2A, L3MBTL4,
TPH2, AC005477.1, TMC2, MTRNR2L1, SYNPO2, PPM1L, SCART1, UGT1A7, SLFN12L, ASPN, RP11-504P24.3, DPH6, MAGI2, FIGN, CNTN4, CBX7, GALR1, INPP4B, RP11-351O1.3, AC069063.2, HCN4, ASB4, RP11-174O3.3, RNPC3, CYP4V2,
MTND5P26, TNNI3K, CACNB2, POLR1HASP, PPARGC1B, ANGPTL1, PPM1A, NKAPP1, KANSL1L, DPT, ADAM32, TAS2R41, RP11-65E10.1, TBC1D32, RP11-56H7.2, SSBP2, RP11-1081M5.3, ANK2, DGCR5, SPATA6L, TBX20, LNPEP, SYN3, RP11-1023L17.2, FBXO40,
RP11-33B1.1, ADPRHL1, TRMT9B, DRC8, ZNF670-ZNF695, MYL4, COL6A6, BMP2KL, RPL31P20, CTC-325H20.7, RP11-256K9.1, RP11-245G13.1, PLCXD3, NDRG2, ASB2, NMRK2, FTO, SUMO2P8, TET1, RDH16, DNM3, TNNT2, C10orf71, BMS1P2, RBFOX1
